# positive regulation of translational termination

Organism: Homo sapiens
Source: Gene Ontology annotations
Aspect: biological process
Evidence codes: IBA biological aspect of ancestor; IMP mutant phenotype

Any process that activates or increases the frequency, rate or extent of translational termination.

Genes annotated directly (1):
- JMJD4 (jumonji domain containing 4): involved in, IMP PMID:24486019; IBA

Identifier: GO:0045905
Synonyms: up regulation of translational termination; up-regulation of translational termination; upregulation of translational termination
Parent terms: is a regulation of translational termination; is a positive regulation of protein-containing complex disassembly; is a positive regulation of translation
Regulates: positively regulates translational termination
